ELP1
Homo sapiens, miEAA, miRTarBase mature

microRNAs (7):
- hsa-miR-323a-5p
- hsa-miR-92a-3p
- hsa-miR-24-3p
- hsa-miR-26b-5p
- hsa-miR-296-3p
- hsa-miR-1-3p
- hsa-miR-93-3p
